Gene set: cyp2a6
Organism: Homo sapiens
Source: Harmonizome dataset GeneRIF Biological Term Annotations
Set type: biological term
Association: gene-biological term associations from literature-supported statements describing functions of genes
Measurement: association by literature curation
cytochrome P450, family 2, subfamily A, polypeptide 6. This gene, CYP2A6, encodes a member of the cytochrome P450 superfamily of enzymes. The cytochrome P450 proteins are monooxygenases which catalyze many reactions involved in drug metabolism and synthesis of cholesterol, steroids and other lipids. This protein localizes to the endoplasmic reticulum and its expression is induced by phenobarbital. The enzyme is known to hydroxylate coumarin, and also metabolizes nicotine, aflatoxin B1, nitrosamines, and some pharmaceuticals. Individuals with certain allelic variants are said to have a poor metabolizer phenotype, meaning they do not efficiently metabolize coumarin or nicotine. This gene is part of a large cluster of cytochrome P450 genes from the CYP2A, CYP2B and CYP2F subfamilies on chromosome 19q. The gene was formerly referred to as CYP2A3; however, it has been renamed CYP2A6. [provided by RefSeq, Jul 2008] (NCBI Entrez Gene Database, 1548)

Genes (26):
- CYP2A13 (cytochrome P450 family 2 subfamily A member 13)
- NAT2 (N-acetyltransferase 2)
- CYP2A
- CYP2C9 (cytochrome P450 family 2 subfamily C member 9)
- UGT2B10 (UDP glucuronosyltransferase family 2 member B10)
- NFE2L2 (NFE2 like bZIP transcription factor 2)
- ESR1 (estrogen receptor 1)
- NR1I2 (nuclear receptor subfamily 1 group I member 2)
- GSTM1 (glutathione S-transferase mu 1)
- CHRNA6 (cholinergic receptor nicotinic alpha 6 subunit)
- MAOA (monoamine oxidase A)
- DBH (dopamine beta-hydroxylase)
- CYP2D6 (cytochrome P450 family 2 subfamily D member 6 (gene/pseudogene))
- CYP1A1 (cytochrome P450 family 1 subfamily A member 1)
- PPARGC1A (PPARG coactivator 1 alpha)
- UGT2B7 (UDP glucuronosyltransferase family 2 member B7)
- CYP2E1 (cytochrome P450 family 2 subfamily E member 1)
- CYP1A2 (cytochrome P450 family 1 subfamily A member 2)
- CYP3A4 (cytochrome P450 family 3 subfamily A member 4)
- UGT2B17 (UDP glucuronosyltransferase family 2 member B17)
- CYP2B6 (cytochrome P450 family 2 subfamily B member 6)
- CHRNA5 (cholinergic receptor nicotinic alpha 5 subunit)
- GSTT1 (glutathione S-transferase theta 1)
- CYP2A6 (cytochrome P450 family 2 subfamily A member 6)
- EGLN2 (egl-9 family hypoxia inducible factor 2)
- CHRNB3 (cholinergic receptor nicotinic beta 3 subunit)
